Dystonia (part 2 of 2)
Homo sapiens, Human Phenotype Ontology gene annotations

An abnormally increased muscular tone that causes fixed abnormal postures. There is a slow, intermittent twisting motion that leads to exaggerated turning and posture of the extremities and trunk.

Identifier: HP:0001332
Synonyms: Dystonic movements
Parent terms: is a Abnormality of movement
Child terms with annotated genes: Torsion dystonia (8); Paroxysmal dystonia (20); Limb dystonia (99); Axial dystonia (28); Focal dystonia (159); Generalized dystonia (38); Oculogyric crisis (14); Hemidystonia (4)

Genes with this phenotype in their diseases, continued:
- TBC1D24: Progressive myoclonic epilepsy with dystonia (ORPHA:352596, very frequent); developmental and epileptic encephalopathy, 16 (OMIM:615338)
- ACBD6: neurodevelopmental disorder with progressive movement abnormalities (OMIM:620785, 6/16)
- CDKL5: Early infantile developmental and epileptic encephalopathy (ORPHA:1934, very rare); Atypical Rett syndrome (ORPHA:3095, frequent); CDKL5-deficiency disorder (ORPHA:505652, occasional)
- RNASEH2A: Aicardi-Goutieres syndrome 4 (OMIM:610333); Aicardi-Goutières syndrome (ORPHA:51, frequent)
- PPIL1: pontocerebellar hypoplasia, type 14 (OMIM:619301, 3/9)
- MECR (mitochondrial trans-2-enoyl-CoA reductase): dystonia, childhood-onset, with optic atrophy and basal ganglia abnormalities (OMIM:617282, 12/14); MEPAN syndrome (ORPHA:508093, very frequent)
- MAPT: Progressive supranuclear palsy-predominant parkinsonism syndrome (ORPHA:240085, frequent); Classic progressive supranuclear palsy syndrome (ORPHA:240071, occasional); late-onset Parkinson disease (OMIM:168600)
- BORCS8: neurodegeneration, infantile-onset, with optic atrophy and brain abnormalities (OMIM:620987, 1/3)
- SCP2: sterol carrier protein 2 deficiency (OMIM:613724, 1/1)
- OGDH (oxoglutarate dehydrogenase): oxoglutaricaciduria (OMIM:203740, 2/2)
- PIGA: multiple congenital anomalies-hypotonia-seizures syndrome 2 (OMIM:300868, 1/1)
- CYP2U1: hereditary spastic paraplegia 56 (OMIM:615030, 1/7); Autosomal recessive spastic paraplegia type 56 (ORPHA:320411, occasional)
- MYORG: Bilateral striopallidodentate calcinosis (ORPHA:1980, occasional); basal ganglia calcification, idiopathic, 7, autosomal recessive (OMIM:618317); basal ganglia calcification, idiopathic, 1 (OMIM:213600)
- SCN1A: developmental and epileptic encephalopathy 6B (OMIM:619317, 4/9)
- COL4A1: brain small vessel disease 1 with or without ocular anomalies (OMIM:175780, 1/10)
- MT-TL1: Mitochondrial DNA-associated Leigh syndrome (ORPHA:255210, frequent)
- TRAPPC12: early-onset progressive encephalopathy-hearing loss-pons hypoplasia-brain atrophy syndrome (OMIM:617669, 3/3); Early-onset progressive encephalopathy-hearing loss-pons hypoplasia-brain atrophy syndrome (ORPHA:500144, frequent)
- ADH1C: late-onset Parkinson disease (OMIM:168600)
- RNU2-2: developmental and epileptic encephalopathy 119 (OMIM:621304, 1/1)
- PDE2A: intellectual developmental disorder with paroxysmal dyskinesia or seizures (OMIM:619150, 4/4)
- MT-ND1: Mitochondrial DNA-associated Leigh syndrome (ORPHA:255210, frequent); Leber hereditary optic neuropathy (OMIM:535000)
- CMPK2: Bilateral striopallidodentate calcinosis (ORPHA:1980, occasional)
- SLC32A1: developmental and epileptic encephalopathy 114 (OMIM:620774, 1/4); Early infantile developmental and epileptic encephalopathy (ORPHA:1934, very rare)
- KMT2B: dystonia 28, childhood-onset (OMIM:617284, 6/6)
- MT-CO3: Leber hereditary optic neuropathy (OMIM:535000)
- IREB2 (iron responsive element binding protein 2): neurodegeneration, early-onset, with choreoathetoid movements and microcytic anemia (OMIM:618451)
- SPTBN1: developmental delay, impaired speech, and behavioral abnormalities (OMIM:619475, 2/29)
- PSAP: Metachromatic leukodystrophy, adult form (ORPHA:309271, frequent); Metachromatic leukodystrophy, juvenile form (ORPHA:309263, frequent); Metachromatic leukodystrophy, late infantile form (ORPHA:309256, frequent); 1 more
- GNE (glucosamine (UDP-N-acetyl)-2-epimerase/N-acetylmannosamine kinase): Juvenile amyotrophic lateral sclerosis (ORPHA:300605, frequent)
- KCNA1: Early infantile developmental and epileptic encephalopathy (ORPHA:1934, very rare); Paroxysmal kinesigenic dyskinesia (ORPHA:98809, very frequent)
- GRIN2B: developmental and epileptic encephalopathy, 27 (OMIM:616139, 1/2); intellectual developmental disorder, autosomal dominant 6, with or without seizures (OMIM:613970)
- ATP5F1E: Isolated ATP synthase deficiency (ORPHA:254913, occasional)
- MT-ND6: Mitochondrial DNA-associated Leigh syndrome (ORPHA:255210, frequent); Leber hereditary optic neuropathy (OMIM:535000)
- CLTC: intellectual developmental disorder, autosomal dominant 56 (OMIM:617854, 1/12)
- PSEN1: Alzheimer disease 3 (OMIM:607822)
- SLC30A10: Cirrhosis-dystonia-polycythemia-hypermanganesemia syndrome (ORPHA:309854, frequent); cirrhosis - dystonia - polycythemia - hypermanganesemia syndrome (OMIM:613280, 14/15)
- NEUROD2: Early infantile developmental and epileptic encephalopathy (ORPHA:1934, very rare)
- CHRNA2: autosomal dominant nocturnal frontal lobe epilepsy 4 (OMIM:610353)
- TANGO2: Recurrent metabolic encephalomyopathic crises-rhabdomyolysis-cardiac arrhythmia-intellectual disability syndrome (ORPHA:480864, occasional); recurrent metabolic encephalomyopathic crises-rhabdomyolysis-cardiac arrhythmia-intellectual disability syndrome (OMIM:616878, occasional)
- FOXG1: FOXG1 disorder (OMIM:613454)
- DNM1L: DNM1L-related encephalopathy due to mitochondrial and peroxisomal fission defect (ORPHA:330050, occasional)
- QDPR: dihydropteridine reductase deficiency (OMIM:261630)
- RFX7: intellectual developmental disorder, autosomal dominant 71, with behavioral abnormalities (OMIM:620330, 1/13)
- HIBCH: Neurodegeneration due to 3-hydroxyisobutyryl-CoA hydrolase deficiency (ORPHA:88639, very frequent); 3-hydroxyisobutyryl-CoA hydrolase deficiency (OMIM:250620)
- MT-ATP8: Isolated ATP synthase deficiency (ORPHA:254913, occasional)
- ATXN8: Spinocerebellar ataxia type 8 (ORPHA:98760, frequent)
- KCTD17: myoclonic dystonia 26 (OMIM:616398, 7/8); Myoclonus-dystonia syndrome (ORPHA:36899, very frequent)
- COQ8A: Autosomal recessive ataxia due to ubiquinone deficiency (ORPHA:139485, very rare)
- AGTPBP1: neurodegeneration, childhood-onset, with cerebellar atrophy (OMIM:618276, 4/13)
- GCSH: multiple mitochondrial dysfunctions syndrome 7 (OMIM:620423, 1/1)
- PNPT1: combined oxidative phosphorylation defect type 13 (OMIM:614932, 2/2)
- CUX2: developmental and epileptic encephalopathy, 67 (OMIM:618141, 1/9)
- AFG3L2: Early-onset spastic ataxia-myoclonic epilepsy-neuropathy syndrome (ORPHA:313772, frequent); Spinocerebellar ataxia type 28 (ORPHA:101109, very rare); spinocerebellar ataxia type 28 (OMIM:610246, occasional); 2 more
- PLP1: Pelizaeus-Merzbacher disease, classic form (ORPHA:280219, frequent); Pelizaeus-Merzbacher spectrum disorder (OMIM:312080, very frequent)
- TUBB3: Cortical dysgenesis with pontocerebellar hypoplasia due to TUBB3 mutation (ORPHA:300570, occasional)
- GJC2 (gap junction protein gamma 2): leukodystrophy, hypomyelinating, 2 (OMIM:608804)
- RNU4-2: neurodevelopmental disorder with hypotonia, brain anomalies, distinctive facies, and absent language (OMIM:620851, 1/49)
- VPS4A: cerebellar hypoplasia-intellectual disability-congenital microcephaly-dystonia-anemia-growth retardation syndrome (OMIM:619273, 5/6)
- PCCA: propionic acidemia (OMIM:606054)
- CRLS1: combined oxidative phosphorylation deficiency 57 (OMIM:620167, 2/4)
- CACNA1G: spinocerebellar ataxia 42, early-onset, severe, with neurodevelopmental deficits (OMIM:618087, 1/4)
- SNCAIP (synuclein alpha interacting protein): late-onset Parkinson disease (OMIM:168600)
- GRIA2: neurodevelopmental disorder with language impairment and behavioral abnormalities (OMIM:618917, 1/22)
- RARS1: RARS-related autosomal recessive hypomyelinating leukodystrophy (ORPHA:438114, frequent); leukodystrophy, hypomyelinating, 9 (OMIM:616140, 1/4)
- PANK2: pantothenate kinase-associated neurodegeneration (OMIM:234200, 66/67)
- SPRED1: Legius syndrome (ORPHA:137605, very rare)
- NDUFA9: mitochondrial complex I deficiency, nuclear type 26 (OMIM:618247, 1/1)
- MMADHC: Homocystinuria-megaloblastic anemia cblD type (OMIM:620952, 1/1); methylmalonic aciduria and homocystinuria type cblD (OMIM:277410)
- ATXN3: Machado-Joseph disease (OMIM:109150, 17/57); late-onset Parkinson disease (OMIM:168600); Machado-Joseph disease type 1 (ORPHA:276238, very frequent); 2 more
- CLCN4: intellectual disability, X-linked 49 (OMIM:300114, 1/1)
- RNASEH2C: Aicardi-Goutieres syndrome 3 (OMIM:610329); Aicardi-Goutières syndrome (ORPHA:51, frequent)
- TM2D3: neurocardiorenal malformation syndrome (OMIM:621379, 2/4)
- FBLN1: FBLN1-related developmental delay-central nervous system anomaly-syndactyly syndrome (ORPHA:404451, frequent)
- KCNJ10: Paroxysmal kinesigenic dyskinesia (ORPHA:98809, very frequent)
- BSCL2: severe neurodegenerative syndrome with lipodystrophy (OMIM:615924)
- YY1: Gabriele-de Vries syndrome (ORPHA:506358, occasional); Gabriele de Vries syndrome (OMIM:617557, 2/9)
- DCAF17: Woodhouse-Sakati syndrome (ORPHA:3464, very frequent); Woodhouse-Sakati syndrome (OMIM:241080, 2/6)
- ADCY5: dyskinesia with orofacial involvement, autosomal dominant (OMIM:606703, 2/2); Dyskinesia with Orofacial Involvement, Autosomal Recessive (OMIM:619647, 8/8); Familial dyskinesia and facial myokymia (ORPHA:324588, frequent); 1 more
- LSM11: Aicardi-Goutières syndrome (ORPHA:51, frequent)
- PI4KA: Gastrointestinal Defects and Immunodeficiency Syndrome 2 (OMIM:619708, 2/6)
- NR4A2 (nuclear receptor subfamily 4 group A member 2): late-onset Parkinson disease (OMIM:168600); intellectual developmental disorder with language impairment and early-onset DOPA-responsive dystonia-parkinsonism (OMIM:619911, 2/2)
- APOE: Alzheimer disease 3 (OMIM:607822)
- PPFIBP1: neurodevelopmental disorder with seizures, microcephaly, and brain abnormalities (OMIM:620024, 3/16)
- NKX2-1: brain-lung-thyroid syndrome (OMIM:610978); Brain-lung-thyroid syndrome (ORPHA:209905, occasional)
- POLR1A: leukodystrophy, hypomyelinating, 27 (OMIM:620675, 4/4)
- GBA1: Gaucher disease type 2 (ORPHA:77260, very frequent); late-onset Parkinson disease (OMIM:168600); Hereditary late-onset Parkinson disease (ORPHA:411602, occasional)
- NDUFAF6: mitochondrial complex I deficiency, nuclear type 17 (OMIM:618239, 1/1)
- POLR3A: Tremor-ataxia-central hypomyelination syndrome (ORPHA:447896, frequent); leukodystrophy, hypomyelinating, 7, with or without oligodontia and/or hypogonadotropic hypogonadism (OMIM:607694)
- DNAJC12: hyperphenylalaninemia due to DNAJC12 deficiency (OMIM:617384, 4/6)
- UFM1: leukodystrophy, hypomyelinating, 14 (OMIM:617899)
- CACNA1E: Early infantile developmental and epileptic encephalopathy (ORPHA:1934, very rare); developmental and epileptic encephalopathy, 69 (OMIM:618285, 12/30)
- THAP1: Primary dystonia, DYT6 type (ORPHA:98806, very frequent)
- PLAA: PLAA-associated neurodevelopmental disorder (ORPHA:521426, frequent)
- SMC1A: Atypical Rett syndrome (ORPHA:3095, frequent)
- SCN2A: Early infantile developmental and epileptic encephalopathy (ORPHA:1934, very rare); Self-limited infantile epilepsy (ORPHA:306, frequent); Alternating hemiplegia of childhood (ORPHA:2131, frequent); 1 more
- SLC2A1: dystonia 9 (OMIM:601042); Paroxysmal dystonic choreathetosis with episodic ataxia and spasticity (ORPHA:53583, frequent); Paroxysmal exertion-induced dyskinesia (ORPHA:98811, very frequent); 4 more
- EMC1: cerebellar atrophy, visual impairment, and psychomotor retardation; (OMIM:616875, occasional)
- SNAPC4: neurodevelopmental disorder with motor regression, progressive spastic paraplegia, and oromotor dysfunction (OMIM:620515, 5/8)
- GCDH: Glutaryl-CoA dehydrogenase deficiency (ORPHA:25, frequent); glutaryl-CoA dehydrogenase deficiency (OMIM:231670, 41/60)
- FLVCR1: neurodevelopmental disorder with microcephaly, absent speech, and hypotonia (OMIM:621060, 6/26)
- SEL1L: progressive ataxia absent speech neurodevelopmental disorder with poor growth and dysmorphic facies (OMIM:621067, 2/3)
- KAT6A: KAT6-related intellectual disability-craniofacial anomalies-cardiac defects syndrome (ORPHA:457193, occasional); autosomal dominant intellectual disability-craniofacial anomalies-cardiac defects syndrome (OMIM:616268, 1/4)
- ASL (argininosuccinate lyase): Argininosuccinic aciduria (ORPHA:23, occasional)
- MT-TV (mitochondrially encoded tRNA valine): Mitochondrial DNA-associated Leigh syndrome (ORPHA:255210, frequent)
- VPS13A: VPS13A-related neurodegenerative disease (OMIM:200150)
- CKAP2L: Filippi syndrome (OMIM:272440)
- EIF2AK2: leukoencephalopathy, developmental delay, and episodic neurologic regression syndrome (OMIM:618877, 4/9); dystonia 33 (OMIM:619687, 12/12)
- FUS: Juvenile amyotrophic lateral sclerosis (ORPHA:300605, frequent)
- MLYCD: Malonic aciduria (ORPHA:943, very frequent)
- ATP5MK: Isolated ATP synthase deficiency (ORPHA:254913, occasional)
- FARS2: Autosomal recessive spastic paraplegia type 77 (ORPHA:466722, occasional)
- TPK1: childhood encephalopathy due to thiamine pyrophosphokinase deficiency (OMIM:614458, 3/5)
- MT-ND5: Mitochondrial DNA-associated Leigh syndrome (ORPHA:255210, frequent); Leber hereditary optic neuropathy (OMIM:535000)
- TRAPPC11: autosomal recessive limb-girdle muscular dystrophy type R18 (OMIM:615356)
- SORD: Juvenile amyotrophic lateral sclerosis (ORPHA:300605, frequent)
- PMPCB: multiple mitochondrial dysfunctions syndrome 6 (OMIM:617954, 2/5)
- OFD1: Orofaciodigital syndrome type 1 (ORPHA:2750, occasional)
- LIPT2: encephalopathy, neonatal severe, with lactic acidosis and brain abnormalities (OMIM:617668, 1/3)
- DHDDS: developmental delay and seizures with or without movement abnormalities (OMIM:617836)
- AUH: 3-methylglutaconic aciduria type 1 (OMIM:250950); 3-methylglutaconic aciduria type 1 (ORPHA:67046, occasional)
- VAMP2: neurodevelopmental disorder with hypotonia and autistic features with or without hyperkinetic movements (OMIM:618760, 1/5)
- POLR3B: leukodystrophy, hypomyelinating, 8, with or without oligodontia and/or hypogonadotropic hypogonadism (OMIM:614381, 1/1); leukodystrophy, hypomyelinating, 7, with or without oligodontia and/or hypogonadotropic hypogonadism (OMIM:607694)
- STXBP1: STXBP1-related developmental and epileptic encephalopathy (ORPHA:599373, very rare)
- POLG: progressive external ophthalmoplegia with mitochondrial DNA deletions, autosomal recessive 1 (OMIM:258450, 1/1); Spinocerebellar ataxia with epilepsy (ORPHA:254881, frequent)
- SLC39A14 (solute carrier family 39 member 14): hypermanganesemia with dystonia 2 (OMIM:617013, 10/10); Dystonia-parkinsonism-hypermanganesemia syndrome (ORPHA:521406, frequent)
- IFIH1: Aicardi-Goutieres syndrome 7 (OMIM:615846, 2/5); Aicardi-Goutières syndrome (ORPHA:51, frequent)
- JPH3: Huntington disease-like 2 (ORPHA:98934, occasional); Huntington disease-like 2 (OMIM:606438)
- RFC4: Morimoto-Ryu-Malicdan neuromuscular syndrome (OMIM:621010, 1/1)
- AP4M1 (adaptor related protein complex 4 subunit mu 1): Severe intellectual disability and progressive spastic paraplegia (ORPHA:280763, frequent)
- MAT1A: methionine adenosyltransferase deficiency (OMIM:250850)
- ATXN2: late-onset Parkinson disease (OMIM:168600); Spinocerebellar ataxia type 2 (ORPHA:98756, frequent)
- SPR (sepiapterin reductase): dopa-responsive dystonia due to sepiapterin reductase deficiency (OMIM:612716, 1/2); Dopa-responsive dystonia due to sepiapterin reductase deficiency (ORPHA:70594, frequent)
- INPP4A: neurodevelopmental disorder with growth impairment, quadriparesis, and poor or absent speech (OMIM:621354, 1/17)
- MT-TL2: Alternating hemiplegia of childhood (ORPHA:2131, frequent)
- COQ4: neonatal encephalomyopathy-cardiomyopathy-respiratory distress syndrome (OMIM:616276, 2/2)
- GSX2: diencephalic-mesencephalic junction dysplasia syndrome 2 (OMIM:618646, 2/2)
- NPC1: Niemann-Pick disease, type C1 (OMIM:257220)
- FBXO7: parkinsonian-pyramidal syndrome (OMIM:260300); Parkinsonian-pyramidal syndrome (ORPHA:171695, frequent)
- PINK1: Young-onset Parkinson disease (ORPHA:2828, occasional); autosomal recessive early-onset Parkinson disease 6 (OMIM:605909)
- TXN2: combined oxidative phosphorylation deficiency 29 (OMIM:616811)
- ADAR: Aicardi-Goutieres syndrome 6 (OMIM:615010, 2/14); Familial infantile bilateral striatal necrosis (ORPHA:225154, frequent); Aicardi-Goutières syndrome (ORPHA:51, frequent)
- MRE11 (MRE11 double strand break repair nuclease): Ataxia-telangiectasia-like disorder (ORPHA:251347, frequent); ataxia-telangiectasia-like disorder 1 (OMIM:604391, 2/2)
- SDHD: Mitochondrial Complex II Deficiency Nuclear Type 3 (OMIM:619167, 1/1)
- FXN: Friedreich ataxia (ORPHA:95, occasional)
- GTF3C3: neurodevelopmental disorder with dysmorphic facies, brain anomalies, and seizures (OMIM:621201, 4/4)
- PRKN: Young-onset Parkinson disease (ORPHA:2828, occasional); autosomal recessive juvenile Parkinson disease 2 (OMIM:600116, 1/10)
- CP: Aceruloplasminemia (ORPHA:48818, frequent)
- TUBB4A: leukodystrophy, hypomyelinating, 6 (OMIM:612438, 10/11)
- GAD1: developmental and epileptic encephalopathy 89 (OMIM:619124, 3/11)
- NDUFS1: mitochondrial complex I deficiency, nuclear type 5 (OMIM:618226, 1/3)
- COQ9: encephalopathy-hypertrophic cardiomyopathy-renal tubular disease syndrome (OMIM:614654, 1/1)
- PDHA1: pyruvate dehydrogenase E1-alpha deficiency (OMIM:312170); Pyruvate dehydrogenase E1-alpha deficiency (ORPHA:79243, occasional)
- SLC44A1: neurodegeneration, childhood-onset, with ataxia, tremor, optic atrophy, and cognitive decline (OMIM:618868, 2/5)
- EIF4G1: Hereditary late-onset Parkinson disease (ORPHA:411602, occasional)
- SLC20A2: Bilateral striopallidodentate calcinosis (ORPHA:1980, occasional); basal ganglia calcification, idiopathic, 1 (OMIM:213600)
- CBS: Homocystinuria due to cystathionine beta-synthase deficiency (ORPHA:394, occasional)
- IRF2BPL: neurodevelopmental disorder with regression, abnormal movements, loss of speech, and seizures (OMIM:618088, 4/7)
- SUCLA2: mitochondrial DNA depletion syndrome, encephalomyopathic form with methylmalonic aciduria (OMIM:612073, 12/12)
- MRPS34: combined oxidative phosphorylation deficiency 32 (OMIM:617664, 1/6)
- FASTKD5: (OMIM:621431, 1/1)
- HTT: Huntington disease (ORPHA:399, frequent); Lopes-Maciel-Rodan syndrome (OMIM:617435, 1/1); Juvenile Huntington disease (ORPHA:248111, frequent)
- DDC: Aromatic L-amino acid decarboxylase deficiency (ORPHA:35708, frequent)
- SNORD118: Leukoencephalopathy with calcifications and cysts (ORPHA:542310, occasional); leukoencephalopathy with calcifications and cysts (OMIM:614561, 4/40)
- NAV3: neurodevelopmental disorder with poor or absent speech, dysmorphic facies, and behavioral abnormalities (OMIM:621182, 2/2)
- ATP1A2: Alternating hemiplegia of childhood (ORPHA:2131, frequent); alternating hemiplegia of childhood 1 (OMIM:104290)
- HEXB: Sandhoff disease, adult form (ORPHA:309169, occasional)
- SQSTM1: neurodegeneration with ataxia, dystonia, and gaze palsy, childhood-onset (OMIM:617145, 7/9)
- SLC30A9: psychomotor regression-oculomotor apraxia-movement disorder-nephropathy syndrome (OMIM:617595, 7/7)
- NPC2: Niemann-Pick disease, type C2 (OMIM:607625)
- PRRT2: Self-limited infantile epilepsy (ORPHA:306, frequent); Paroxysmal exertion-induced dyskinesia (ORPHA:98811, very frequent); Paroxysmal non-kinesigenic dyskinesia (ORPHA:98810, very frequent); 1 more
- HTRA2 (HtrA serine peptidase 2): Young-onset Parkinson disease (ORPHA:2828, occasional); 3-methylglutaconic aciduria type 8 (OMIM:617248)
- GRIN2A: Developmental and epileptic encephalopathy with spike-wave activation in sleep (ORPHA:725, occasional)
- MLC1: Megalencephalic leukoencephalopathy with subcortical cysts (ORPHA:2478, occasional)
- GFM1: Hepatoencephalopathy due to combined oxidative phosphorylation defect type 1 (ORPHA:137681, occasional)
- PIGP: Early infantile developmental and epileptic encephalopathy (ORPHA:1934, very rare)
- UBQLN2: amyotrophic lateral sclerosis type 15 (OMIM:300857); Juvenile amyotrophic lateral sclerosis (ORPHA:300605, frequent)
- UBR5: neurodevelopmental disorder with speech delay and behavioral abnormalities (OMIM:621372, 1/1)
- MT-ND4L: Leber hereditary optic neuropathy (OMIM:535000)
- AFG2B: neurodevelopmental disorder with hearing loss and spasticity (OMIM:619616, 15/25)
- HACE1: Spastic paraplegia-severe developmental delay-epilepsy syndrome (ORPHA:464282, frequent); spastic paraplegia-severe developmental delay-epilepsy syndrome (OMIM:616756, occasional)
- RNASEH2B (ribonuclease H2 subunit B): Aicardi-Goutières syndrome (ORPHA:51, frequent); Aicardi-Goutieres syndrome 2 (OMIM:610181, occasional)
- AMPD2: pontocerebellar hypoplasia type 9 (OMIM:615809, 3/8)
- ATP5MC3: dystonia, early-onset, and/or spastic paraplegia (OMIM:619681)
- STN1 (STN1 subunit of CST complex): cerebroretinal microangiopathy with calcifications and cysts 2 (OMIM:617341, 1/2)
- AP4E1: Severe intellectual disability and progressive spastic paraplegia (ORPHA:280763, frequent)
- ATXN1: Spinocerebellar ataxia type 1 (ORPHA:98755, frequent)
- FUCA1: fucosidosis (OMIM:230000, 1/1)
- DNAJC19: Dilated cardiomyopathy with ataxia (ORPHA:66634, very rare)
- MOGS: MOGS-CDG (ORPHA:79330, occasional)
- ACER3: alkaline ceramidase 3 deficiency (OMIM:617762, 2/2)
- TMEM106B: leukodystrophy, hypomyelinating, 16 (OMIM:617964)
- PDGFB (platelet derived growth factor subunit B): Bilateral striopallidodentate calcinosis (ORPHA:1980, occasional); basal ganglia calcification, idiopathic, 1 (OMIM:213600)
- ALG3: ALG3-CDG (ORPHA:79321, occasional)
- ECHS1 (enoyl-CoA hydratase, short chain 1): mitochondrial short-chain Enoyl-Coa hydratase 1 deficiency (OMIM:616277)
- LIPT1: lipoyl transferase 1 deficiency (OMIM:616299, 1/1)
- SLC6A3: Infantile dystonia-parkinsonism (ORPHA:238455, very frequent); classic dopamine transporter deficiency syndrome (OMIM:613135, 6/11)
- ISCA2: Multiple mitochondrial dysfunctions syndrome type 4 (ORPHA:457406, occasional)
- SPOP: Nabais Sa-de Vries Syndrome, Type 2 (OMIM:618829, 1/5)
- GRIN1: Early infantile developmental and epileptic encephalopathy (ORPHA:1934, very rare); Bilateral generalized polymicrogyria (ORPHA:208447, occasional); neurodevelopmental disorder with or without hyperkinetic movements and seizures, autosomal recessive (OMIM:617820, 2/2); 1 more
- SLC19A3: Infantile spasms-psychomotor retardation-progressive brain atrophy-basal ganglia disease syndrome (ORPHA:263410, frequent); biotin-responsive basal ganglia disease (OMIM:607483, 15/15)
- PNKD: Paroxysmal non-kinesigenic dyskinesia (ORPHA:98810, very frequent)
- PNPLA8: mitochondrial myopathy-lactic acidosis-deafness syndrome (OMIM:251950, 1/1)
- ALDH3A2: Sjögren-Larsson syndrome (ORPHA:816, occasional)
- PIK3R5: Spinocerebellar ataxia with axonal neuropathy type 2 (ORPHA:64753, occasional)
- CLPB: 3-methylglutaconic aciduria, type VIIB (OMIM:616271, 4/18)
- KCNN2: myoclonic dystonia 34 (OMIM:619724, 5/5); neurodevelopmental disorder with or without variable movement or behavioral abnormalities (OMIM:619725, 1/10)
- VPS16: dystonia 30 (OMIM:619291, 19/19)
- GABRB2: developmental and epileptic encephalopathy 92 (OMIM:617829)
- DNAJC6: Young-onset Parkinson disease (ORPHA:2828, occasional); Atypical juvenile parkinsonism (ORPHA:391411, very frequent); juvenile onset Parkinson disease 19A (OMIM:615528, occasional)
- GIGYF2 (GRB10 interacting GYF protein 2): Hereditary late-onset Parkinson disease (ORPHA:411602, occasional)
- GALT: Classic galactosemia (ORPHA:79239, occasional)
- WDR73: Galloway-Mowat syndrome 1 (OMIM:251300, 8/15)
- ATM: ataxia telangiectasia (OMIM:208900)

Genes in whose patients this phenotype was looked for and not seen (10):
- ELFN1 : Dursun-Ozgul neurodevelopmental syndrome (OMIM:621344, 0/8)
- TMEM63C (transmembrane protein 63C): spastic paraplegia 87, autosomal recessive (OMIM:619966, 0/5)
- SPTSSA : spastic paraplegia 90B, autosomal recessive (OMIM:620417, 0/1)
- LGI1 : developmental and epileptic encephalopathy 121 (OMIM:621475, 0/5)
- EPG5 (ectopic P-granules 5 autophagy tethering factor): neurodevelopmental disorder with parkinsonism or other movement abnormalities (OMIM:621506, 0/7)
- UBAP1 (ubiquitin associated protein 1): spastic paraplegia 80, autosomal dominant (OMIM:618418, 0/30)
- SCN8A : myoclonus, familial, 2 (OMIM:618364, 0/2)
- CNTNAP2 (contactin associated protein 2): cortical dysplasia-focal epilepsy syndrome (OMIM:610042, 0/8)
- PPFIA3 (PPFI scaffold protein A3): PPFIA3-related neurodevelopmental disorder (OMIM:621122, 0/6)
- MDGA2 (MAM domain containing glycosylphosphatidylinositol anchor 2): developmental and epileptic encephalopathy 122 (OMIM:621608, 0/1)

Further genes annotated to more specific terms (138):
ACTA1, ACTB, AFG2A, ALDH18A1, ALG9, ANO3, AOPEP, ATP5F1B, B3GALT6, CABP4, CASR, CDK10, CDON, CEP85L, CHD8, CHN1, CHRNA4, CHRNB2, CIZ1, COL12A1, COL25A1, COL6A1, COL6A2, COL6A3, COLEC11,
COQ2, COX18, COX20, CPLX1, CRH, CRIPTO, CYB5A, CYB5R3, CYP1B1, DEPDC5, DISP1, DLL1, DONSON, DRD5, DTYMK, ELFN1, FGF8, FGFR1, FGFR2, FGFR3, FITM2, FLI1, FOXH1, FOXP2, GAS1,
GDAP2, GLI2, GNA11, GNAL, GNAS, GRIK2, HINT1, HK1, HPCA, HPDL, HSPG2, IMPDH2, ITGA7, KCNC3, KCNK3, KCNT1, KIF1C, KIF21A, LTBP2, MAFB, MCCC1, MRPS25, MYF5, MYOC, NAA10,
NAXE, NDUFA2, NDUFA6, NEK9, NODAL, PCBD1, PCGF2, PHLDB1, PHOX2A, PI4K2A, PLCH1, POLR1B, POLR1C, POLR1D, PPP2R2B, PRDM13, PRDX3, PRKAR1B, PRKCG, PRKRA, PTCH1, RAB3A, REEP1, RNF170, ROBO3,
SALL4, SCO2, SEPSECS, SHH, SIX3, SLC35B2, SOX10, SRPK3, STAG2, STARD7, STIL, STX16, SUOX, SUPT16H, SYNGAP1, TACO1, TACSTD2, TCOF1, TEK, TGFB2, TGM6, TH, TMEM63B, TRPM3, TRPV4,
TSEN15, TSPOAP1, TUBA1A, TUBB2B, TWIST1, UBAP2L, UBE3C, UFC1, UGGT1, VPS11, VPS41, YIF1B, ZIC2
